Organism: Candida dubliniensis CD36
Source: Gene Ontology annotations
Aspect: biological process
Evidence codes: IEA electronic annotation

Genes annotated directly: acts upstream of or within, IEA (9):
GCD6, DED1, CD36_52430, GCN3, GCD1, CD36_19020, GCD7, TIF, GCD2

Further genes annotated to more specific terms (2):
ARC1, CD36_01740

GO term: cytoplasmic translational initiation
The process preceding formation of the peptide bond between the first two amino acids of a protein in the cytoplasm. This includes the formation of a complex of the ribosome, mRNA or circRNA, and an initiation complex that contains the first aminoacyl-tRNA.
Identifier: GO:0002183
Parent terms: is a translational initiation; part of cytoplasmic translation
Child terms with annotated genes: formation of translation preinitiation complex (2)
